hypomyelinating leukodystrophy 13
Xenopus tropicalis, Alliance of Genome Resources disease annotations

A hypomyelinating leukodystrophy characterized by autosomal recessive inheritance of infantile onset of delayed psychomotor development, axial hypotonia, and spasticity associated with delayed myelination and periventricular white matter abnormalities that has material basis in homozygous mutation in the C11ORF73 gene on chromosome 11q14.

Identifier: DOID:0060795
Synonyms: HIKESHI-RELATED CONDITION; HLD13
Parent terms: is a autosomal recessive disease; is a hypomyelinating leukodystrophy
Evidence codes: IEA electronic annotation

Associated genes (1):
- hikeshi (heat shock protein nuclear import factor hikeshi): implicated via orthology, IEA based on HIKESHI (Hsa)
